Organism: Homo sapiens
Source: Harmonizome dataset GeneRIF Biological Term Annotations
Set type: biological term
Association: gene-biological term associations from literature-supported statements describing functions of genes
Measurement: association by literature curation

Genes (28):
BDNF, DBH, S100B, APP, HIF1A, LGALS8, ESR1, RET, BAG3, NEDD8, PI4KB, TLR4, GDNF, SELPLG, MTOR, TLR2, GSTP1, TNF, GPER1, TARDBP, EGFR, ADORA3, ITPR1, RAB11A, MIR203A,
IL6, MDM2, ROS1

Gene list: combat
